Organism: Homo sapiens
Source: miEAA, miRWalk GO mature

microRNAs (8):
- hsa-miR-124-3p
- hsa-let-7b-5p
- hsa-miR-26b-5p
- hsa-miR-20a-5p
- hsa-miR-335-5p
- hsa-miR-375-3p
- hsa-miR-940
- hsa-miR-92a-3p

microRNA set: GO1900017 positive regulation of cytokine production involved in inflammatory response
